# ZNF22 (zinc finger protein 22)

Organism: Homo sapiens
Source: ChEA3 tissue library, adipose
Content: genes co-expressed with the factor in samples of this tissue

Co-expressed genes (300):
MED4, RNASE4, KLRA1P, CHMP4A, IK, SSPN, IFNAR2, NINJ2, AKTIP, LAP3, PAIP2, ERMAP, ZNF337, NT5DC1, IDS, HCG27, GABARAPL1, SH3BP5, OBI1, RP11-903H12.5, SNAP23, ACSM5, ANKRD20A17P, CXXC4, AC090958.5,
RP4-777O23.3, ABCB4, SIGLEC17P, GUCY2C, BMS1P3, SEC16B, CDK3, KCNJ8, OR7E13P, AC010547.9, XXBAC-BPG181B23.6, WEE2, MRPL35P2, BBOF1, ULK4P1, HMGN2P15, CELF6, KIAA0040, RP11-6L6.2, AP003419.11, SSUH2, C21orf91, CTD-2649C14.1, SMIM10L2A, CIBAR1,
CCRL2, CIMIP6, SPOPL, API5, ZNF23, COCH, KIZ, RP13-512J5.1, MYO1H, RP11-141C7.2, INTS12, MAL2, VXN, MOSMO, ANKRD18DP, PZP2P, ZNF600, ZNF550, RFPL3S, CWC15, PTMA, SIGLEC6, TLR2, PLGLB1, P2RY1,
CTD-2104P17.1, AGAP4, SIGLEC16, INCA1, RP11-159D12.5, GABARAP, ACOT6, OGFRL1, UBE2L5, CBY1, TMEM128, CYP4F60P, CAPN3, FAM149B1, PIP4P2, MEI4, RAI2, TMEM62, ANG, RP3-461F17.3, PPIEL, MT1X, RP11-392E22.9, RPL23AP1, ATP6AP1L,
NUP210P3, SETMAR, GPN1, SEC22B, RP11-419C5.2, AC068279.3, RP11-369J21.13, ERLEC1P1, SNCAIP, SAPCD1, RP11-248C1.3, MS4A15, RP11-295P9.13, ZNF137P, NOS2, CD27, AGAP10P, GPR65, LINC02881, TMEM265, SPAAR, ASRGL1, ARL2BP, LARP7, PPP1R2,
GFOD3P, RP11-551L14.8, CREB1, MRPS31, MT1DP, GOLGA8M, PARP16, CALHM6, ABCB1, LILRA4, ULK4P3, ENDOU, RP11-506K19.1, ZFP92, FAM187B2P, PSMD7, OR2C3, AC007875.2, RP11-403P17.5, TRGV3, LRRC7, IMMP1L, EMP2, C1QTNF9, DCUN1D2,
PCBP2, OR8T1P, MCMDC2, UBXN8, BTBD3, TRGV4, ZFP90, PCED1B, RP11-213G2.1, ST13, RP11-266K4.1, RP11-322E11.6, BP-2171C21.2, CYP4F25P, MDP1, PNRC2, DDX19B, ACSM4, HNRNPCP7, RP11-119J18.1, HLA-DQB2, HLA-J, FBXW10B, RP11-763B22.3, MSH5-SAPCD1,
PIK3R6, TNNI3K, CALCB, SPDYE18, LRRC37BP1, CASP8AP2, RNASE7, AC097374.2, SMAD1, VPS11, HSD17B11, CHRFAM7A, ANKRD6, ACMSD, FAM238A, ERVK3-1, AC016582.2, RP11-108M9.5, NBEAP3, ST7, IGSF22, DEFB109D, PTEN, SIGLEC14, RNASE2,
RPS9P1, RP11-113C12.4, PLGLB2, TRGV8, TRGV2, SPINK13, CR848007.2, ZNF267, SRI, TRIM31, UGT2B4, CTXND1, IFITM4P, AC073464.7, ZNF705EP, RP13-33H18.1, SCAMP1, FAM91A1, PRSS51, GBGT1, LRRC37A6P, TRBV27, CFAP47, CCPG1, ZNF211,
AC131097.4, ZNF705A, CLCA4, WASHC2C, SIGLEC22P, PTMAP4, RP11-402G3.5, RP11-392E22.5, RP11-702H23.2, RP11-848G14.2, LAMP5, RAB18, GJA5, RP11-382B18.5, CD99P1, C3orf86P, INHCAP, NCAPGP2, RP11-303G3.6, HMGB1, RP11-763B22.7, MIPEPP3, RP11-756A22.7, RP11-815J4.6, IFNG,
AC144568.4, AC009120.3, MEF2C, ZNF512, ACSM5P1, RPS21P4, FAM231D, RFPL2, HSFY2, CTD-2313N18.7, NBPF5P, UBE2Q2, NUS1P2, DEFB109A, PRR13, AP000347.4, RP11-96C23.11, CEP164P1, HCG22, RP3-369A17.2, CACNA2D3, BRINP3, FAM3D, RAB28P5, AC007272.3,
ANOS2P, RP11-834C11.7, SLC39A12, RAB44, PFN1P4, RP11-795F19.5, FTCDNL1, MTRF1L, FAM90A26, AC018804.6, PARP4P3, RP11-508N22.9, AC129778.2, RP11-113K21.3, GRM5, RP11-84A14.6, RP11-77K12.5, DENND6A, ENPP7P2, OR3A3, FAM25A, RP11-106M3.2, AC005154.7, ANTXRLP1, RNASE3
